# cell proliferation involved in kidney development

Organism: Sus scrofa
Source: Gene Ontology annotations
Aspect: biological process
Evidence codes: IEA electronic annotation

The multiplication or reproduction of cells, resulting in the expansion of the population in the kidney.

Genes annotated directly (1):
- OSR1 (odd-skipped related transcription factor 1): involved in, IEA

Further genes annotated to more specific terms (6):
- GPC3 (glypican 3)
- PDGFRB (platelet derived growth factor receptor beta)
- STAT1 (signal transducer and activator of transcription 1)
- BMP2 (bone morphogenetic protein 2)
- SHH (sonic hedgehog signaling molecule)
- BMP7 (bone morphogenetic protein 7)

Identifier: GO:0072111
Parent terms: is a cell population proliferation; part of kidney development
Child terms with annotated genes: glomerular mesangial cell proliferation (1); kidney mesenchymal cell proliferation (3); mesenchymal cell proliferation involved in ureteric bud development (2); cell proliferation involved in metanephros development (5)
